# Regulation of Blood Circulation (GO:1903522)

Organism: Homo sapiens
Source: Enrichr library GO Biological Process 2026
Set type: genes annotated to a Gene Ontology biological process
Resource: http://www.geneontology.org/

Genes (38):
- AGER (advanced glycosylation end-product specific receptor)
- KCNQ1 (potassium voltage-gated channel subfamily Q member 1)
- BDKRB2 (bradykinin receptor B2)
- FOXN4 (forkhead box N4)
- TH (tyrosine hydroxylase)
- TBX2 (T-box transcription factor 2)
- PLN (phospholamban)
- HSPB7 (heat shock protein family B (small) member 7)
- CYP2J2 (cytochrome P450 family 2 subfamily J member 2)
- KCNJ12 (potassium inwardly rectifying channel subfamily J member 12)
- CACNA1H (calcium voltage-gated channel subunit alpha1 H)
- FXYD1 (FXYD domain containing ion transport regulator 1)
- KCNIP2 (potassium voltage-gated channel interacting protein 2)
- KCNMB4 (potassium calcium-activated channel subfamily M regulatory beta subunit 4)
- ECE1 (endothelin converting enzyme 1)
- KCNIP1 (potassium voltage-gated channel interacting protein 1)
- ADORA3 (adenosine A3 receptor)
- CAV3 (caveolin 3)
- AGTR1 (angiotensin II receptor type 1)
- TPM1 (tropomyosin 1)
- TMIGD3 (transmembrane and immunoglobulin domain containing 3)
- AGT (angiotensinogen)
- ACE2 (angiotensin converting enzyme 2)
- CHRM2 (cholinergic receptor muscarinic 2)
- CAMK2D (calcium/calmodulin dependent protein kinase II delta)
- DMPK (DM1 protein kinase)
- MYH6 (myosin heavy chain 6)
- KCND3 (potassium voltage-gated channel subfamily D member 3)
- CELF2 (CUGBP Elav-like family member 2)
- KCND2 (potassium voltage-gated channel subfamily D member 2)
- ACE (angiotensin I converting enzyme)
- PER2 (period circadian regulator 2)
- KCNMB2 (potassium calcium-activated channel subfamily M regulatory beta subunit 2)
- KCNE5 (potassium voltage-gated channel subfamily E regulatory subunit 5)
- TNNT2 (troponin T2, cardiac type)
- S100A1 (S100 calcium binding protein A1)
- DES (desmin)
- APP (amyloid beta precursor protein)
